# BL7062 (CHUK)

Organism: Homo sapiens
Source: Harmonizome dataset NURSA Protein Complexes
Set type: protein complex
Association: protein-protein complex associations by identification of protein in complex recovered using IP-MS
Measurement: protein complex by immuno-precipitation followed by mass spectrometry

Genes (104):
- ACTG1 (actin gamma 1)
- AMBRA1 (autophagy and beclin 1 regulator 1)
- API5 (apoptosis inhibitor 5)
- C4B (complement C4B (Chido/Rodgers blood group))
- CCT3 (chaperonin containing TCP1 subunit 3)
- CCT4 (chaperonin containing TCP1 subunit 4)
- CCT6A (chaperonin containing TCP1 subunit 6A)
- CCT7 (chaperonin containing TCP1 subunit 7)
- CCT8 (chaperonin containing TCP1 subunit 8)
- CUL2 (cullin 2)
- DCD (dermcidin)
- DDX17 (DEAD-box helicase 17)
- DDX39A (DExD-box helicase 39A)
- DDX3X (DEAD-box helicase 3 X-linked)
- DDX46 (DEAD-box helicase 46)
- DDX5 (DEAD-box helicase 5)
- DDX52 (DExD-box helicase 52)
- DHX15 (DEAH-box helicase 15)
- DSP (desmoplakin)
- EEF1A2 (eukaryotic translation elongation factor 1 alpha 2)
- EEF2 (eukaryotic translation elongation factor 2)
- EIF4A1 (eukaryotic translation initiation factor 4A1)
- EIF4A3 (eukaryotic translation initiation factor 4A3)
- ELOB (elongin B)
- ELOC (elongin C)
- GAPDH (glyceraldehyde-3-phosphate dehydrogenase)
- GTF2I (general transcription factor IIi)
- GTF2IRD2B (GTF2I repeat domain containing 2B)
- H2AC7 (H2A clustered histone 7)
- H2BC10 (H2B clustered histone 10)
- H4C1 (H4 clustered histone 1)
- HCFC1 (host cell factor C1)
- HDAC1 (histone deacetylase 1)
- HNRNPA1 (heterogeneous nuclear ribonucleoprotein A1)
- HNRNPK (heterogeneous nuclear ribonucleoprotein K)
- HSP90AA1 (heat shock protein 90 alpha family class A member 1)
- HSP90AB1 (heat shock protein 90 alpha family class B member 1)
- HSPA1B (heat shock protein family A (Hsp70) member 1B)
- HSPA1L (heat shock protein family A (Hsp70) member 1 like)
- HSPA2 (heat shock protein family A (Hsp70) member 2)
- HSPA5 (heat shock protein family A (Hsp70) member 5)
- HSPA6 (heat shock protein family A (Hsp70) member 6)
- HSPA8 (heat shock protein family A (Hsp70) member 8)
- HSPB1 (heat shock protein family B (small) member 1)
- HSPD1 (heat shock protein family D (Hsp60) member 1)
- HSPE1 (heat shock protein family E (Hsp10) member 1)
- KIF23 (kinesin family member 23)
- KIF5C (kinesin family member 5C)
- LDHA (lactate dehydrogenase A)
- LOC100129492 (small nuclear ribonucleoprotein Sm D1 pseudogene)
- MAD1L1 (mitotic arrest deficient 1 like 1)
- MATR3 (matrin 3)
- NAA80 (N-alpha-acetyltransferase 80, NatH catalytic subunit)
- NOLC1 (nucleolar and coiled-body phosphoprotein 1)
- PARP1 (poly(ADP-ribose) polymerase 1)
- PCBP1 (poly(rC) binding protein 1)
- PCBP2 (poly(rC) binding protein 2)
- PCBP3 (poly(rC) binding protein 3)
- POLR1C (RNA polymerase I and III subunit C)
- PPIA (peptidylprolyl isomerase A)
- PRDX1 (peroxiredoxin 1)
- PRKDC (protein kinase, DNA-activated, catalytic subunit)
- PTBP1 (polypyrimidine tract binding protein 1)
- PUF60 (poly(U) binding splicing factor 60)
- RACGAP1 (Rac GTPase activating protein 1)
- RBM10 (RNA binding motif protein 10)
- RBM39 (RNA binding motif protein 39)
- RCOR1 (REST corepressor 1)
- RFC2 (replication factor C subunit 2)
- RFC4 (replication factor C subunit 4)
- RIF1 (replication timing regulatory factor 1)
- RNPC3 (RNA binding region (RNP1, RRM) containing 3)
- RPP30 (ribonuclease P/MRP subunit p30)
- RUVBL1 (RuvB like AAA ATPase 1)
- SACS (sacsin molecular chaperone)
- SET (SET nuclear proto-oncogene)
- SF3A1 (splicing factor 3a subunit 1)
- SF3A2 (splicing factor 3a subunit 2)
- SF3A3 (splicing factor 3a subunit 3)
- SF3B1 (splicing factor 3b subunit 1)
- SF3B2 (splicing factor 3b subunit 2)
- SF3B3 (splicing factor 3b subunit 3)
- SF3B5 (splicing factor 3b subunit 5)
- SF3B6 (splicing factor 3b subunit 6)
- SFPQ (splicing factor proline and glutamine rich)
- SNRPA1 (small nuclear ribonucleoprotein polypeptide A')
- SNRPB2 (small nuclear ribonucleoprotein polypeptide B2)
- SNRPD3 (small nuclear ribonucleoprotein D3 polypeptide)
- SNRPE (small nuclear ribonucleoprotein polypeptide E)
- SNRPN (small nuclear ribonucleoprotein polypeptide N)
- SOD1 (superoxide dismutase 1)
- SSX1 (SSX family member 1)
- TCOF1 (treacle ribosome biogenesis factor 1)
- TUBA3E (tubulin alpha 3e)
- TUBB (tubulin beta class I)
- TUBB2A (tubulin beta 2A class IIa)
- TUBB4B (tubulin beta 4B class IVb)
- TUBB6 (tubulin beta 6 class V)
- TXN (thioredoxin)
- U2AF1 (U2 small nuclear RNA auxiliary factor 1)
- U2AF2 (U2 small nuclear RNA auxiliary factor 2)
- UBA52 (ubiquitin A-52 residue ribosomal protein fusion product 1)
- XRCC5 (X-ray repair cross complementing 5)
- XRCC6 (X-ray repair cross complementing 6)
